# difluprednate

Organism: Homo sapiens
Source: DSigDB
Evidence: text mining of abstracts

Genes named with it (1):
- CD8A (CD8 subunit alpha): PMID 21054251, 22804746, 21349321, 23151448, 22928016
